Prolactinoma
Homo sapiens, miEAA, HMDD precursor

microRNAs (26):
hsa-mir-382, hsa-mir-451a, hsa-mir-516b-2, hsa-mir-30a, hsa-mir-23b, hsa-mir-125b-1, hsa-mir-200b, hsa-mir-550a-1, hsa-mir-125b-2, hsa-mir-206, hsa-mir-130a, hsa-mir-136, hsa-mir-17, hsa-mir-199b, hsa-mir-493, hsa-mir-22, hsa-mir-144, hsa-mir-516b-1, hsa-mir-342, hsa-mir-142, hsa-mir-671, hsa-mir-664a, hsa-mir-550a-2, hsa-mir-432, hsa-mir-486-1,
hsa-mir-126
